CTD Gene-Chemical Interactions
Organism: Homo sapiens
Source: Harmonizome
Chemical-gene interactions curated from literature

## rostafuroxin
Genes: ABCB1, ADD1, ADD3, HSD3B1, LSS

## lilial
Genes: KEAP1

## MK-8776
Genes: CHEK1

## Lorazepam
Genes: GABRA4

## N-methylnaloxone
Genes: PDYN, PENK, POMC

## OPC 3911
Genes: INS, PRKAA1

## amyrin
Genes: TACR1

## 9-fluorenone
Genes: CYP1A1

## suplatast tosilate
An anilide that has formula C16H26NO4S.C7H7O3S. (Chemical Entities of Biological Interest Ontology, CHEBI_32172)
Genes: TNF

## dimethylamine
A secondary aliphatic amine where both N-substituents are methyl. (Chemical Entities of Biological Interest Ontology, CHEBI_17170)
Genes: HRH3

## ergocristine
Ergotaman bearing benzyl, hydroxy, and isopropyl groups at the 5', 12' and 2' positions, respectively, and oxo groups at positions 3', 6', and 18. It is a natural ergot alkaloid. (Chemical Entities of Biological Interest Ontology, CHEBI_4821)
Genes: ABCB11, CASP3

## 2-methoxyacetaldehyde
Genes: ALDH1A1, ALDH2, ALDH3A1, CASP3

## PAPA NONOate
Genes: CFTR

## AR-R 17779
Genes: CHRNA7

## XK 469
Genes: AOX1, CCNA2, CCNB1, TP53

## tezosentan
Genes: EDNRA, EDNRB

## 4-methylesculetin
Genes: IFNG, IL1B, IL2, MMP9, MPO, TNF

## Gangliosides
Genes: CD14, PAWR, ST8SIA1, TLR4, UGCG

## 1,2,3-trichloropropane
An organochlorine compound that has formula C3H5Cl3. (Chemical Entities of Biological Interest Ontology, CHEBI_34036)
Genes: BCHE, ENPP2, MMP9, PPP3CA, SORD

## spiroxamine
The spiroketal resulting from the formal condensation of 4-tert-butylcyclohexanone with 3-[ethyl(propyl)amino]propane-1,2-diol. An inhibitor of ergosterol synthesis, it is a broad spectrum agricultural fungicide used particularly against powdery mildew in the production of cereals, bananas and grapes. (Chemical Entities of Biological Interest Ontology, CHEBI_9242)
Genes: NR3C1

## guaiazulene
Genes: CASP3, COL1A1

## Pirenzepine
Genes: AVPR1A, CD40, CHRM1, CHRM5

## Tetrahydrouridine
Genes: CDA

## A-317491
Genes: P2RX2, P2RX3

## N-acetyldopamine
Genes: MTHFS

## 1-hydroxymethylmidazolam
Genes: CYP3A4, CYP3A5, TSPO

## A-582941
Genes: CHRNA7

## ormeloxifene
Genes: BGLAP, ESR1, ESR2, NCOA1, NCOR1, NRIP1

## terpinenol-4
Genes: UGT2B15

## Halofenate
Genes: PPARG

